Organism: Homo sapiens
Source: miEAA, NPInter mature

microRNAs (1):
hsa-miR-1180-3p

microRNA set: TAF3
